Organism: Homo sapiens
Source: ChEA3 tissue library, liver
Content: genes co-expressed with the factor in samples of this tissue

Co-expressed genes (300):
ZNF524, HSPBP1, CBLC, TRPM4, CLBA1, RP11-651P23.4, RASSF7, GPX2, RP11-169K16.8, REEP4, AGR3, GMDS, HPCA, MALL, UQCRFS1P1, ADAT3, DTX2, ERN2, SULT2B1, RNPEP, EFNA4, SLC25A5P1, UQCRHL, LIN7B, MTCO1P14,
ENDOV, TMEM54, LGALS3BP, RSPH1, GPI, GDPD3, SERPINB5, RP11-364L4.1, ELMO3, TSEN34, TMEM147, PPIAP33, ZNF324, PI3, UNC93B1, CTB-102L5.4, CYP2S1, RP11-122G18.7, SLC17A7, ANKRD22, CACYBPP2, CMB9-22P13.1, PDCD2L, RAPGEFL1, ZDHHC12,
MIB2, RPL18, AL928654.7, RP13-104F24.1, B4GALT7, EIF3FP3, UBE2SP2, S100A6, LGALS4, RP13-104F24.3, TRMT2A, CTD-2576F9.1, CCDC74BP1, GUK1, HGS, RUVBL2, DEGS2, BANF1P3, ARSA, KRT8P12, AGR2, TECR, RP11-692N5.2, AC110926.4, FXYD3,
RPS3P6, NUBP2, METTL26, AOC1, AC018738.2, DPH7, RP1-232L24.4, PHPT1, RPUSD1, RPS2P46, RP11-234B24.6, SELENOW, B4GALT3, RPS6P25, POF1B, HECTD3, KRT18P45, NICOL1, ZNF580, SCO2, CKMT1B, TAFAZZIN, MSLN, ALDOAP1, KRT19,
HSPA8P8, METTL25B, SLC25A1, PLPP2, TMEM79, USP21, RAB24, GPR35, PTGES2, TMPRSS3, RP11-483K5.2, CKMT1A, MMP28, LA16C-3G11.7, TFF3, FAM86DP, GTPBP3, UQCRFS1, GAS2L2, BIK, ARRDC1, RP11-90H3.1, TBL3, ETHE1, SARS2,
TNFRSF11A, AL353898.1, FUT2, RDH13, NME3, POLR2H, TFF1, SSH3, MTCYBP16, UNC93B6, CLTB, MARCKSL1, POLR3K, TECRP1, CEACAM3, TSPAN8, ULK3, NACA4P, CIAO3, RP11-79P5.3, TSPO, MECR, MLST8, COXFA4L2, HSPA8P5,
POLM, GALE, PSMC4, COQ8B, PIH1D1, PKP3, PGLS, RP11-846F4.6, RPS6P20, MISP, TMEM8B, GRHL3, RP11-339B9.1, PFKL, AP1S1, EEF1B2P4, DDX43, MSL3B, SLC9A2, DPH1, RP11-192C21.1, PTPRN2, ACTBP9, SPINT2, UNC93B5,
PHLDA2, PRELID1P1, ZNF488, PUSL1, EMX1, RTL8A, RP11-81M19.3, CALML4, PRSS40A, RPL8P2, MDH2, RIN1, TUFM, BRAT1, AC068044.1, RPSA2, GAPDHP38, EIF3K, LEMD1, RAB40C, EIF4A1P4, EXD3, PRR15L, TNFRSF6B, AP1S3,
RTEL1-TNFRSF6B, C14orf39, TMEM134, RBM43P1, ZDHHC8BP, KRT8P45, PDCD6, SLC6A14, RPL31P49, UBA52P6, RP11-408P14.1, AC073264.10, COX5A, RNF222, SGSM3, ELOVL1, TRIM7, INTS11, GYS1, PPP5C, CIB1, NOXO1, ZNF500, ATP5MC3, TMEM160,
RP11-452G18.2, TRABD, HSPD1P6, PNKP, AC013262.1, SIRT7, UNC93B2, KRT8P20, SLC35A1, TMPRSS4, CHMP4C, COPE, SMPD2, BCL2L15, PPIAP13, RAB6D, TELO2, AKT1S1, CT83, RABAC1, NOSIP, CTD-2073O6.1, RP11-793H13.10, TRPT1, TTC21A,
RABGGTA, RP11-60C6.5, SYNGR2, ZNF574, ANTKMT, ABHD12, LGMNP1, ALDOAP2, RNF220, GJB5, ZNF584, THAP8, EPN3, KCNN4, RPL3P2, RP11-57C13.5, ABHD11, RP11-681N23.1, REM1, MFAP1P1, RP11-415K20.1, SHC1P2, FBXL8, RPL24P2, TJP3,
C19orf25, KRT8P17, JMJD4, SLC75A1, PIDD1, CYC1, PSMA6P2, CDK2AP2, SMAGP, TMEM105, RP11-307P22.1, C3orf49, YDJC, RP11-447H19.1, MZF1, KRT18P22, GDF9, OXLD1, ACTBP11, RP13-198D9.4, HLA-K, RPS2P24, MVB12A, SENP3-EIF4A1, MISO1

Transcription factor: ZNF446 (zinc finger protein 446)
